# renal medullary interstitium

Organism: Mus musculus
Source: Alliance of Genome Resources curated wild-type expression
Aspect: anatomical structure

Genes expressed here (136):
- Ace2 (angiotensin converting enzyme 2): (TS23, RNA in situ) PMID:21267068
- Afap1l2 (actin filament associated protein 1-like 2): (TS23, RNA in situ) PMID:21267068
- Aff3 (AF4/FMR2 family, member 3): (TS23, RNA in situ) PMID:21386911; (TS23, RNA in situ)
- Alx1 (ALX homeobox 1): (TS23, RNA in situ)
- Angpt2 (angiopoietin 2): (TS23, RNA in situ) PMID:21386911
- Ano1 (anoctamin 1, calcium activated chloride channel): (TS23, RNA in situ)
- Bach2os (BTB and CNC homology 2, opposite strand): (TS23, RNA in situ)
- Baz2a (bromodomain adjacent to zinc finger domain, 2A): (TS23, RNA in situ)
- Bcl6b (B cell CLL/lymphoma 6, member B): (TS23, RNA in situ)
- Bmp4 (bone morphogenetic protein 4): (TS23, RNA in situ) PMID:14656760
- C1qbp (complement component 1, q subcomponent binding protein): (TS23, RNA in situ)
- Casp4 (caspase 4, apoptosis-related cysteine peptidase): (TS23, RNA in situ)
- Ccnd1 (cyclin D1): (TS23, RNA in situ)
- Cdh11 (cadherin 11): (TS23, RNA in situ) PMID:21386911
- Cdkn1c (cyclin dependent kinase inhibitor 1C): (TS22, immunohistochemistry) PMID:29596840; (TS23, immunohistochemistry) PMID:11677056
- Cfh (complement component factor h): (TS23, RNA in situ) PMID:21267068
- Clmn (calmin): (TS23, RNA in situ)
- Col14a1 (collagen, type XIV, alpha 1): (TS23, RNA in situ)
- Col16a1 (collagen, type XVI, alpha 1): (TS23, RNA in situ)
- Col1a2 (collagen, type I, alpha 2): (TS22, RNA in situ) PMID:8785585
- Col23a1 (collagen, type XXIII, alpha 1): (TS23, RNA in situ); (TS23, RNA in situ) PMID:21386911
- Col3a1 (collagen, type III, alpha 1): (TS23, RNA in situ) PMID:21386911; (TS23, RNA in situ)
- Col5a2 (collagen, type V, alpha 2): (TS23, RNA in situ)
- Col6a3 (collagen, type VI, alpha 3): (TS23, RNA in situ)
- Col9a1 (collagen, type IX, alpha 1): (TS23, RNA in situ) PMID:21386911; (TS23, RNA in situ)
- Crym (crystallin, mu): (TS28, RNA in situ) PMID:21963425; (TS27, RNA in situ); 3 more
- Csf1r (colony stimulating factor 1 receptor): (TS23, RNA in situ)
- Csrp1 (cysteine and glycine-rich protein 1): (TS23, RNA in situ) PMID:21386911; (TS23, RNA in situ)
- Ctsb (cathepsin B): (TS23, RNA in situ)
- Cxxc4 (CXXC finger 4): (TS23, RNA in situ) PMID:21267068
- Cyp4a10 (cytochrome P450, family 4, subfamily a, polypeptide 10): (TS23, RNA in situ)
- Dach2 (dachshund family transcription factor 2): (TS23, RNA in situ) PMID:21267068
- Dact1 (dishevelled-binding antagonist of beta-catenin 1): (TS23, RNA in situ); (TS23, RNA in situ) PMID:21386911; 1 more
- Dnm3os (dynamin 3, opposite strand): (TS23, RNA in situ); (TS23, RNA in situ) PMID:21386911
- Dzip1 (DAZ interacting protein 1): (TS23, RNA in situ) PMID:21386911; (TS23, RNA in situ)
- Edaradd (EDAR associated via death domain): (TS23, RNA in situ)
- Egr1 (early growth response 1): (TS23, RNA in situ)
- Elavl1 (ELAV like RNA binding protein 1): (TS23, RNA in situ)
- Emilin1 (elastin microfibril interfacer 1): (TS23, RNA in situ) PMID:21386911; (TS23, RNA in situ)
- Exosc7 (exosome component 7): (TS23, RNA in situ) PMID:21267068
- Eya4 (EYA transcriptional coactivator and phosphatase 4): (TS23, RNA in situ)
- Fgf20 (fibroblast growth factor 20): (TS23, RNA in situ)
- Foxd1 (forkhead box D1): (TS22, RNA in situ) PMID:10021334
- Foxi2 (forkhead box I2): (TS23, RNA in situ)
- Gas6 (growth arrest specific 6): (TS23, RNA in situ)
- Gja1 (gap junction protein, alpha 1): (TS23, RNA in situ)
- Gpc3 (glypican 3): (TS23, RNA in situ)
- Gria4 (glutamate receptor, ionotropic, AMPA4 (alpha 4)): (TS23, RNA in situ); (TS23, RNA in situ) PMID:21386911
- Gulp1 (GULP, engulfment adaptor PTB domain containing 1): (TS23, RNA in situ) PMID:21386911; (TS23, RNA in situ)
- Hand1 (heart and neural crest derivatives expressed 1): (TS23, RNA in situ)
- Hapln1 (hyaluronan and proteoglycan link protein 1): (TS23, RNA in situ)
- Hoxa10 (homeobox A10): (TS23, RNA in situ); (TS23, RNA in situ) PMID:21386911
- Hoxa11 (homeobox A11): (TS23, RNA in situ); (TS23, RNA in situ) PMID:21267068
- Id2 (inhibitor of DNA binding 2): (TS23, RNA in situ)
- Id3 (inhibitor of DNA binding 3): (TS23, RNA in situ)
- Igf1 (insulin-like growth factor 1): (TS23, RNA in situ) PMID:21386911; (TS23, RNA in situ)
- Itgb5 (integrin beta 5): (TS24, RNA in situ) PMID:8821033
- Klhl4 (kelch-like 4): (TS23, RNA in situ) PMID:21267068
- Kmt2e (lysine (K)-specific methyltransferase 2E): (TS23, RNA in situ)
- Lef1 (lymphoid enhancer binding factor 1): (TS22, immunohistochemistry) PMID:29596840; (TS27, RNA in situ) PMID:8223271
- Lgals1 (lectin, galactose binding, soluble 1): (TS23, RNA in situ); (TS23, RNA in situ) PMID:21386911
- Lilrb4a (leukocyte immunoglobulin-like receptor, subfamily B, member 4A): (TS23, RNA in situ)
- Lix1l (Lix1-like): (TS23, RNA in situ) PMID:21386911; (TS23, RNA in situ)
- Lrp2 (low density lipoprotein receptor-related protein 2): (TS23, immunohistochemistry)
- Ltbp1 (latent transforming growth factor beta binding protein 1): (TS23, RNA in situ)
- Lyve1 (lymphatic vessel endothelial hyaluronan receptor 1): (TS28, immunohistochemistry) PMID:21181199; (TS24, immunohistochemistry) PMID:21181199
- Mdm2 (MDM2 proto-oncogene): (TS22, immunohistochemistry) PMID:21420949
- Me2 (malic enzyme 2, NAD(+)-dependent, mitochondrial): (TS23, RNA in situ)
- Meis1 (Meis homeobox 1): (TS23, RNA in situ)
- Mfap2 (microfibrillar-associated protein 2): (TS23, RNA in situ)
- Mfap4 (microfibrillar-associated protein 4): (TS23, RNA in situ) PMID:21386911
- Mmrn1 (multimerin 1): (TS23, RNA in situ); (TS23, RNA in situ) PMID:21386911
- Ms4a6b (membrane-spanning 4-domains, subfamily A, member 6B): (TS23, RNA in situ) PMID:21386911; (TS23, RNA in situ)
- Mtmr7 (myotubularin related protein 7): (TS23, RNA in situ)
- Myc (Myc proto-oncogene, bHLH transcription factor): (TS23, RNA in situ)
- Myct1 (myc target 1): (TS23, RNA in situ)
- Myl9 (myosin, light polypeptide 9, regulatory): (TS23, RNA in situ) PMID:21386911; (TS23, RNA in situ)
- Nampt (nicotinamide phosphoribosyltransferase): (TS23, RNA in situ)
- Nebl (nebulette): (TS23, RNA in situ)
- Niban1 (niban apoptosis regulator 1): (TS23, RNA in situ)
- Nid2 (nidogen 2): (TS23, RNA in situ)
- Npr3 (natriuretic peptide receptor 3): (TS23, RNA in situ)
- Npy2r (neuropeptide Y receptor Y2): (TS23, RNA in situ); (TS23, RNA in situ) PMID:19000842
- Nr1h4 (nuclear receptor subfamily 1, group H, member 4): (TS23, RNA in situ)
- Nr2f2 (nuclear receptor subfamily 2, group F, member 2): (TS23, RNA in situ); (TS23, RNA in situ) PMID:21386911
- Nts (neurotensin): (TS23, RNA in situ); (TS23, RNA in situ) PMID:19000842
- Olfml3 (olfactomedin-like 3): (TS23, RNA in situ); (TS23, RNA in situ) PMID:21386911
- Pde3a (phosphodiesterase 3A, cGMP inhibited): (TS23, RNA in situ) PMID:21267068
- Pdgfra (platelet derived growth factor receptor, alpha polypeptide): (TS23, RNA in situ) PMID:21386911; (TS23, RNA in situ)
- Pdgfrb (platelet derived growth factor receptor, beta polypeptide): (TS28, RNA in situ) PMID:35037469
- Peg3 (paternally expressed 3): (TS23, RNA in situ)
- Pgf (placental growth factor): (TS23, RNA in situ)
- Pid1 (phosphotyrosine interaction domain containing 1): (TS23, RNA in situ) PMID:21386911; (TS23, RNA in situ)
- Pip4k2a (phosphatidylinositol-5-phosphate 4-kinase, type II, alpha): (TS23, RNA in situ) PMID:21267068
- Postn (periostin, osteoblast specific factor): (TS23, RNA in situ) PMID:21855915; (TS23, immunohistochemistry) PMID:21855915
- Prickle2 (prickle planar cell polarity protein 2): (TS23, RNA in situ) PMID:21386911; (TS23, RNA in situ)
- Prrx1 (paired related homeobox 1): (TS23, RNA in situ)
- Ptch1 (patched 1): (TS27, RNA in situ); (TS23, RNA in situ)
- Ptger4 (prostaglandin E receptor 4 (subtype EP4)): (TS28, RNA in situ) PMID:35037469
- Ptgs2 (prostaglandin-endoperoxide synthase 2): (TS28, RNA in situ) PMID:35037469
- Ptpro (protein tyrosine phosphatase receptor type O): (TS23, RNA in situ)
- Rarb (retinoic acid receptor, beta): (TS22, RNA in situ) PMID:11138002; (TS22, RNA in situ) PMID:10021334; 1 more
- Rarres2 (retinoic acid receptor responder (tazarotene induced) 2): (TS23, RNA in situ); (TS23, RNA in situ) PMID:19000842
- Rem1 (rad and gem related GTP binding protein 1): (TS23, RNA in situ) PMID:21386911; (TS23, RNA in situ)
- Rgs5 (regulator of G-protein signaling 5): (TS23, RNA in situ) PMID:21386911
- S1pr3 (sphingosine-1-phosphate receptor 3): (TS23, RNA in situ) PMID:21386911; (TS23, RNA in situ)
- Sema5a (sema domain, seven thrombospondin repeats (type 1 and type 1-like), transmembrane domain (TM) and short cytoplasmic domain, (semaphorin) 5A): (TS23, RNA in situ)
- Sgk1 (serum/glucocorticoid regulated kinase 1): (TS23, RNA in situ) PMID:21267068
- Smad1 (SMAD family member 1): (TS23, RNA in situ) PMID:14656760
- Smad2 (SMAD family member 2): (TS23, RNA in situ) PMID:14656760
- Smad3 (SMAD family member 3): (TS23, RNA in situ) PMID:14656760
- Smad5 (SMAD family member 5): (TS23, RNA in situ) PMID:14656760
- Smad7 (SMAD family member 7): (TS23, RNA in situ) PMID:14656760
- Smad9 (SMAD family member 9): (TS23, RNA in situ) PMID:14656760
- Sncaip (synuclein, alpha interacting protein (synphilin)): (TS23, RNA in situ)
- Sned1 (sushi, nidogen and EGF-like domains 1): (TS22, RNA in situ) PMID:15162516
- Sox18 (SRY (sex determining region Y)-box 18): (TS23, RNA in situ)
- Sparc (secreted acidic cysteine rich glycoprotein): (TS23, RNA in situ)
- Spi1 (Spi-1 proto-oncogene): (TS23, RNA in situ)
- Stard4 (StAR related lipid transfer domain containing 4): (TS23, RNA in situ)
- Syisl (Synpo2 intron sense-overlapping lncRNA): (TS23, RNA in situ) PMID:21386911; (TS23, RNA in situ)
- Tcf21 (transcription factor 21): (TS23, RNA in situ); (TS23, RNA in situ) PMID:21267068; 1 more
- Tcf7 (transcription factor 7, T cell specific): (TS27, RNA in situ) PMID:8223271
- Tes (testin LIM domain protein): (TS23, RNA in situ) PMID:21267068; (TS23, RNA in situ)
- Tgfb1i1 (transforming growth factor beta 1 induced transcript 1): (TS23, RNA in situ) PMID:21386911; (TS23, RNA in situ)
- Tgfb2 (transforming growth factor, beta 2): (TS23, RNA in situ)
- Tgfbi (transforming growth factor, beta induced): (TS23, RNA in situ) PMID:21386911; (TS23, RNA in situ)
- Tgm5 (transglutaminase 5): (TS23, RNA in situ); (TS23, RNA in situ) PMID:21386911
- Tmem100 (transmembrane protein 100): (TS27, RNA in situ)
- Tpm2 (tropomyosin 2, beta): (TS23, RNA in situ) PMID:21386911; (TS23, RNA in situ)
- Tshz3 (teashirt zinc finger family member 3): (TS23, RNA in situ) PMID:21386911; (TS23, RNA in situ)
- Vcan (versican): (TS23, RNA in situ)
- Wnt11 (WNT family member 11): (TS28, RNA in situ) PMID:21963425; (TS27, RNA in situ); 1 more
- Wnt4 (WNT family member 4): (TS25, RNA in situ) PMID:12475749; (TS27, RNA in situ); 3 more
- Wt1 (WT1 transcription factor): (TS23, immunohistochemistry); (TS23, immunohistochemistry) PMID:18618131; 2 more
- Zfp536 (zinc finger protein 536): (TS23, RNA in situ) PMID:21267068

Identifier: EMAPA:18326
Parent terms: part of renal medulla; part of renal interstitium
Child terms with annotated genes: resident macrophage of the medulla (1)
